Transcription factor: Sp1 (trans-acting transcription factor 1) (part 4 of 4)
Species: Mus musculus
Database: TFLink, small- and large-scale evidence

Targets, continued:
Ddit4, Prpf18, Sort1, Usp32, Slc18a3, Rnf146, Hspa2, Abat, Txn2, Heca, Tmsb10, Irs1, Nrk, Cfdp1, Mgat1, Zfp277, Klc4, Casp9, Snrnp48, Spg11, Zcchc17, Scn1a, Hsd11b2, Abcc6, Zdhhc2,
Rgs9, Gabarapl2, Smc4, Zfp212, Med31, Zfp868, Tcerg1, Rps21, Mfn2, Arhgef7, Galns, Bend4, Foxa3, Cndp2, Des, Lrp4, Ccl25, Itga10, Cdca7, Cfap61, Nme1, Ppm1f, Msh2, Mtrr, Pik3r5,
Dmbx1, Fech, Dnajc21, Ccdc15, Gsap, Stpg1, Aqp1, Haus2, G6pc3, Pcid2, Kif9, Maf1, Tgfbr3, Hpcal1, Col6a5, Shmt2, Pole3, Krtap1-5, Ranbp10, Zfp951, Gnai2, Ggt7, Gadd45b, Cox14, Mfap1a,
Snrnp200, Mcm2, Mrpl34, Grpel2, Gldc, Mettl27, Rmi2, Kptn, Hrk, Dact3, St7l, Picalm, Lima1, Radil, Ell, Znrd2, Ccdc117, Zc3h4, Pak1ip1, Zfp493, Cpne3, Avl9, Dusp4, Pard3, Cmklr2,
Cbfb, Ctsd, Ccdc50, Zfp428, Ccdc174, Brca1, Intu, Vasn, Poc5, Daam2, Stac2, Themis2, S100a4, Axin2, Siral2, Prodh2, Cacybp, Ssbp1, Ptgfrn, Afg3l2, Ctnna1, Ecm1, Slf1, S100a10, Arhgef10,
Cttnbp2nl, Gm4491, Mogat1, Cdc37l1, Atp6ap2, Vegfa, Metrnl, Kifbp, Tmem108, Atp6v1f, Calr, Phykpl, Pnp, Cenpx, Zfp157, Calr3, Tbc1d22b, Gss, Ubqln1, Chmp1a, Rapgef2, Elmod2, Mroh7, Map4, Mthfsd,
Wdr91, Polr2a, Tyms, Capn10, Lrrc59, Rspo2, Thoc3, Pcbp1, Rnf26, Pdss1, Mrnip, Zfp628, Zfp948, Ubxn7, Abcb7, Gps1, Tmem39b, Azi2, Dcaf11, Zfp606, Trim7, Rell1, Brdt, Elmo2, Traf3ip3,
Pak2, 2310033P09Rik, Hook3, Atxn7l3, Nek2, Pbx1, Ect2l, Tgm1, Trappc14, Dsn1, Samd4, Riok2, Nlrx1, Zfp706, Pgpep1, Hspb8, Tubb6, Kpna3, Zfp942, Synpo, Fmod, Pgbd5, Agpat4, Mtrf1l, Pmepa1,
Jagn1, Akap11, Chmp2b, Ift122, Irx2, Ecpas, Cdnf, Polr3gl, Sfxn5, Katnal1, Trip4, Ergic2, Ppm1b, Ube2c, Ddx46, Pex26, Kcnmb1, Gpr137b, Srrm1, Dok2, Zdhhc12, Ubac2, Smim8, Ppp4r3b, Atrn,
Vps18, Cpe, Ppp2r1b, Slc48a1, Mindy3, Gm14401, Ckmt1, Exoc3, Ric1, Cr1l, Cth, Gtf3c1, Tspan17, Sult6b1, Lfng, Myo18a, Gsk3b, Chtf8, Pbrm1, Jph2, Gm21981, Wnt2b, Gdf3, Pnpla6, Ust,
Zbtb1, Dele1, Rasgrp3, 2200002J24Rik, Sgpp2, Gmppa, Gpr75, Polr1c, Traf4, Chd2, Abr, Nop9, Dlgap4, Ift27, Gadd45g, Capn6, Plekhg5, Ctps1, Ppil2, Wtip, Psmd3, Swi5, Mzt2, Rabggta, Limd1,
Rps26, Zkscan6, Cacna1g, Fzd2, Rab40b, Kri1, Atm, Dcaf8, Tiparp, Csf1r, Cwc22, A930004D18Rik, Frg2f1, Nckap1, Tmem181a, Serinc4, Cox15, Trnau1ap, Impa1, Esyt2, Dap3, Blmh, Minar1, Ywhab, Nkain4,
Scp2, H60b, Mcm6, Vinac1, Smurf1, Ctns, Sclt1, Arl4d, Mindy4, Hnrnpul2, Higd1a, Six1, Rffl, Jarid2, Tmem140, Sult2b1, Selenof, Stim1, Gatc, Hif1a, Tsga10, Sh3bgrl, Tmem167, Coro1c, 4930522L14Rik,
Nat2, Cpeb3, Snx31, Ifnar1, Mef2b, Mob3a, Cacng3, Fbxo17, Arhgap28, Tfam, Cdkn2b, Padi2, Pigo, Kazald1, Fstl3, Ndufa12, Bora, Drc10, Map2, Tom1l1, Cd274, Cyb561d2, Slc33a1, Tatdn1, Mvd,
Decr1, Pbld1, Zfyve28, Tbc1d8, Hdac8, Cdc42se2, Ndufa5, Klhl17, Bag2, E2f3, Chrac1, Ctdspl, Sms, Qtrt2, Pcm1, Nom1, Eif4a2, Rnf216, Mgat5, Grm8, Npat, Cep192, Nr1d1, Mrpl33, Tspan14,
Mageh1, R3hdm1, Tnfsfm13, Xpot, Gm14418, Ano6, Slc26a7, Plpbp, Ehbp1l1, Ndufaf3, Pld2, Ctsz, Crkl, Nmt2, Smim26, Cpsf6, C1qtnf12, Ido2, Pik3cb, Slc25a28, Coro6, Jag2, Slc25a22, Tbx15, Terf1,
Nfam1, Actr10, Nat8f1, Ddx25, Grip2, Pip5k1a, Zfp773, Pnma8b, Gng7, Tubg1, Tlnrd1, Ptgis, Akr1c19, Xpa, Arx, Phldb2, Tppp3, Abi3, Inafm1, Asphd2, Epn1, Eif4ebp1, St3gal2, Phax, Wars2,
Tbc1d32, Usp16, Pon1, Dnali1, Zc3h15, Snap23, BC024978, Oat, Pak5, Evl, Fam13a, Fam222a, Atpsckmt, Dhrs4, Acbd6, Zfp207, Sass6, Dpcd, Trim24, Tcirg1, Rtcb, Zfp655, Rps14, Catip, Pecr,
Lyset, Emd, Col18a1, Arhgap4, Hnrnpr, Pank3, Arhgap25, Jam3, Naa20, Tmem144, Smarcc2, Endou, Kcnj11, Proser1, Mrc1, Snx25, Ndufs6, Prss36, Rnf32, Snrk, Sez6, Pafah1b1, Agl, Ar, Slc25a19,
Dhx29, Cep85, Odad4, Metap1, Alx1, Svep1, Ocel1, Klhl29, Pdha1, P4htm, Aqr, Tet2, Mbip, Add3, Gtf2f2, Tmub2, Dvl3, Zfp1005, Parp6, Nol3, Taz, Snhg11, Ski, Rad50, Grhpr,
Cox7a2, Prmt6, Rab5if, Parg, Sec61a1, Kremen1, Mospd3, Ntn3, Cox18, Kif5c, Hmox1, Usp8, Irs2, Cltb, Map2k4, Hip1, Atp5mk, Trim56, Ddc, Phactr2, H2aj, Ercc8, Csrnp2, Zfp148, Mybl2,
Ptgr2, Fut8, Hyou1, Tgif2, Sdf2l1, Dtx3l, Nisch, Abi1, Tmem70, Elp6, Gm10715, Chst15, Tlr5, Serping1, Lrtm1, Brd9, Dnaja1, Fuca1, Slc52a3, Pde4b, Ankrd27, Ttc8, Slc27a4, Dmpk, Zfp771,
Pcbd1, Rrs1, Polr3k, Eif3h, Psmd11, Asl, Lcn8, Slc35e4, Syndig1, Zfp949, Ccm2l, Ost4, Pdzd2, Minpp1, Nlgn2, Mtnr1a, Qars1, Smc6, Helq, Ptbp1, Dpm2, Dot1l, Mrps15, Otud1, Nr5a2,
Sertad3, Fam98b, Rbmx, Spin2c, Actr3, Arhgap29, Septin9, Arl8a, Chchd5, Trp53inp2, Dtd2, Rab44, Tssk6, Naa30, Ganab, H2ac7, Eml4, Setmar, Ets1, Rbsn, Atox1, Cdk5r1, Mthfr, Cnot7, Rpf1,
Sbk2, Zfp82, B3galt1, Ackr1, Acss3, Aff4, Dpp8, Noazfp, Cxxc1, Nutf2, Arhgap22, Gemin8, Rtkn2, Klc1, Zfp438, Mtpn, Lrp2bp, H2ac8, Gpn3, Lsm5, Snap47, Mblac1, Fance, Abcb6, Capza1,
Lsm7, Gatad2b, Slc39a4, Phpt1, Rpe, Mindy2, Trp53, Mbnl2, Kif20b, Dok7, Eloc, Klhl36, Kctd9, Alg1, Fam114a1, Cyp4f17, Tmem44, Phrf1, Mecp2, Fpgt, Mad2l2, Lactb2, Gdap2, Maged2, Lipe,
Zfp266, Ankrd6, Tuba1b, Ints3, Lipt2, Ppil3, Gria2, Sdcbp, Ptgs1, Slc16a3, Arhgef39, Vma22, Lrrk1, Fry, Mtx2, Ly75, Mbtps2, Itpripl2, Usp42, Abcd2, Cdc23, Rhof, Selenov, Tecr, Pef1,
B4galt1, Mycn, Epha3, Habp4, Csdc2, Slc52a2, Rara, Znrf3, Prf1, Kcnmb4, Rab26, Ttc21a, Sct, Pkdcc, Tpt1, Lxn, Rundc3a, Kiss1r, Rhobtb3, Dpy19l4, Hook1, Slc25a15, Slf2, Psmd5, Baiap2l1,
Mief2, Islr, Faap100, Saysd1, Sesn2, Ppcdc, Ddx27, Scaf4, Arhgef25, Cnot2, Cfap298, Vldlr, Ssx2ip, Stox2, Rab33a, Cyb5rl, Rtn4rl2, Emx2, Zfyve9, Mtdh, Gclm, Dnajc10, Zfp729b, Ppp2r1a, Hap1,
Sp1, Fam221b, Odad1, Rbm6, Flii, Prepl, Hacl1, Tmem186, Arhgef2, Ecsit, Klhdc10, Tab1, Rad21, Hsd3b7, Prpf8, Casp7, Fnip1, Rpl3, Cdo1, Hip1r, Fas, Ntng1, Mvb12a, Zc3h18, Gpt2,
Trim12c, Tecpr1, Tomm34, Dbil5, Arhgef19, Ccdc93, Pnpla2, Xpo7, Zfp935, Mboat1, Cox6b1, Cby1, Tmem270, Trim44, Nol12, Psmc5, Cand1, Kctd12, Pgp, Rnft2, Tspyl4, H13, Cnot6l, Rdm1, Zfp263,
Rpl19, Steap3, Ppp2r3c, Entr1, Abcc5, Map3k5, Memo1, Abhd17a, Rps24, Cnp, Rapgef3, Zfyve19, Tfdp1, Ddit3, Polr1g, Sema3c, Ajuba, Pfdn2, Bbs9, Rbl2, D16Ertd472e, Pycr3, Tef, Acta1, Cdkl5,
Sqstm1, Ppp1cc, Dnttip2, Abcg2, Hacd4, Bet1l, Srr, Rrm2b, Zfp512, Larp1b, Castor1, Matn4, Smad3, Slc19a2, Dgcr6, Fam120c, Mas1, Phospho2, Rps6ka1, Apba1, Spef1l, Yeats4, Polr2l, Pold2, Gm20390,
Mapk6, 4833439L19Rik, Cyp11a1, Cyb5a, Phb1, Uhrf2, Slc7a6, Dlx3, Ccl17, Nup214, Pum3, Tubgcp6, Topors, Kbtbd7, Timp4, Paqr3, Nsf, Tstd2, Ccdc43, Calu, Ppt2, Misfa, Kdelr2, Rnf135, Gyg1,
Ramacl, Depdc7, Slc22a5, Zswim4, Slc30a5, Plekha2, Tnfaip1, Sh2d3c, Zfp57, Echdc3, Abhd4, Urb2, Ehd2, Mta2, Nudt4, Srebf2, Boc, Slc25a35, Ptpn4, Cldn4, Letm1, Ptch1, Tmem8b, Cstf3, Dusp16,
Cnih4, Agpat2, Creb3l3, Prkaca, Lrrc7, Rragc, Il5ra, Wdr75, Dnal4, Recql4, Zfp872, Crxos, Nol9, Bckdk, Lrrc8b, Fam228b, Wdr13, Ldaf1, Dock11, Nr2c2, Asic3, Epb41l5, Ccdc137, Moap1, Slc26a6,
Ssr4, Lig4, Maoa, Hectd3, Dusp3, Gm9903, Arb2a, Ces1d, Sft2d1, Cadm4, C2cd4a, Saxo2, Rhoc, Nudc, Dctn5, Gpr180, Pola1, Mycbpap, Fbxo8, Itga9, Stt3a, Hipk4, Itprid2, Zfhx2, Akap10,
Zfp523, Tmem263, Cep295nl, Exosc9, Col23a1, Ap3d1, Hbp1, Fam110b, Cd109, Pik3r4, R3hdm4, Rexo2, Rassf5, Sco2, Dnaaf5, Tbc1d10b, Gsdmd, Csnk2b, Dstn, Cotl1, Hmx1, Cdh20, Crb1, Ndufa8, Yap1,
Gjc2, Ly6e, Gmfg, Fbln7, Trir, Shmt1, Eif2s2, Slc35b3, Asns, Rtl8b, Clvs1, Mcf2l, Cstad, Mtfr2, Tial1, Map7d1, Efcab9, Ticam1, Tctn1, Pitpnm1, Myo1c, Prmt2, Snrpb2, Ppp4r3a, Rpp40,
Rock2, Prelid1, Epha2, Cdc42ep2, Abitram, Edc3, Zfp707, B9d1, Dmrtc2, Kdm5d, Mxd4, Ggn, Orc5, Ccng1, Camsap2, Ccdc92, Akt3, Hps6, Kcng1, Usp40, Aldh3a2, Leng8, Ltbr, Fntb, Gosr1,
Sqle, Cystm1, Olfm1, Rabl2, Lamp2, Fam234a, Tgm4, Hyls1, Saxo6, Gm14403, Bola1, Khsrp, Lonp1, Zfp87, Cyth1, Mdh1, Akr1a1, Dpp3, Arpc1b, Mfap4, Vti1b, Dhx15, Rpia, Tbrg4, Srek1ip1,
Nprl3, Tbl1x, Vps37a, Gm3604, Fkbp15, Nup42, Dda1, Scap, Bbip1, Plekhf1, Lhcgr, Rnf24, Tnfrsf1a, Gm43738, Lhfpl6, Fam90a1b, Actn1, Kifc1, Arfgef2, Mrps7, Dgkq, Tmem164, Eef1b2, Ddx41, Fosb,
Eef1d, Nasp, Epha1, Hspbap1, Pctp, Zkscan3, Trpt1, Smc5, Phf21b, Spsb4, Cenph, Zbtb45, Myo19, Zfp871, Icam5, Wdr54, Rims3, Igsf9, Snrpg, Ska3, 2210418O10Rik, Lamc1, Wdr11, Dcaf1, Plvap,
Myh2, Mprip, Cdk2ap2, Npr2, Dmac1, Tnks2, Zfp976, Tspan18, Trim17, Crem, Slc67a2, Gpr137, Rrp7a, Pdp1, Psmd13, H2ac20, Slc22a17, Tsnaxip1, Gar1, Zc3h3, Gm10778, Ggh, Tnip1, Dnaja4, Cd151,
Sipa1, Swap70, Pdrg1, Slc43a3, Ndufaf6, Ei24, Alyref, Syce2, Afdn, Gm16253, Adcy3, Zfp442, Mpped2, Ndor1, Pikfyve, B4galnt4, Prrg2, Fam131c, Plch1, Rai1, Frmd8, Apbb2, Pfkfb3, Hs3st6, Tbpl1,
Tafa3, Dhx37, Aimp2, Vgll4, Rpl37a, Tdrkh, Lbhd1, Fubp3, Uba6, Rfwd3, Nub1, Trmt5, Tbcel, Bmi1, Calcrl, Rpl7a, Kcnc2, Ttc16, Afg1l, Casp2, Scfd2, Cpsf3, Atosb, Crcp, Cenpf,
Arf5, Cfap57, Bhlhe41, Pcgf2, Cyp2s1, Plekha3, Tada3, Acbd3, Ttbk2, Ankrd9, Pdk1, Mast2, Atp2a1, Spata2l, Robo3, Atp1a1, Prdx3, Piezo2, Ercc6l, Dennd3, Arap1, Ncapg, Gm9, Vegfb, Palmd,
Uba3, Lypd4, Vcl, P2rx4, Dcaf5, Smim5, Card19, Lratd1, Cib2, Arl2bp, Lypla2, Septin10, Nsmaf, Zdhhc15, Mff, Maged1, Zfp68, Amz1, Gramd2a, Klf5, Diablo, Tmcc2, Nt5c2, Sdhaf2, Sh3tc1,
Gm10840, Nek9, Lgalsl, Nfkb1, Inpp5b, Acot11, Pml, Nxf1, Rexo4, Trabd2b, Smad6, Ywhae, Mrpl32, Prdm9, Trmt11, Ss18l1, Rgs16, Zbtb3, Hey2, Stard6, Samd1, Rbm15, Tafa2, Depdc1b, Foxq1,
Rps18, Sart1, Elp4, Btg1, Aldoa, Glis3, Socs7, Tnk1, Grsf1, Pepf, Pkn3, Atp5mj, Mogat2, A830005F24Rik, Mospd2, Praf2, Capn15, Dll4, Uaca, Cadm1, Wdr45b, Hoga1, Sh2b1, Cdc42ep3, Eif2s1,
Zfp950, Ptx3, Cend1, Zkscan1, Elk1, Stag1, Fam149b, Slc25a36, Mfsd11, Pdia4, Rtraf, Plcl2, Kif13b, Ube2l3, Smyd3, Rpl17, Piwil2, Mbd6, Usp27x, Mgst3, Diaph3, Rnf168, Bod1, Scarb2, Nod2,
Tsen54, Immt, H3-3a, Eif3f, Tspan9, Rnd2, H2bc18, Txndc11, Csnk1e, Ptpn2, Hdac10, Prelid3b, Cramp1, Gata6, Fblim1, L3mbtl2, Myo1e, Man1a, Slc26a11, Ccdc74a, Ppp1r13l, Pcx, Flt3l, Wipi1, Wnt2,
Laptm4b, Cdan1, Itgb1, Bcat2, Elob, Slc12a6, Stox1, Arl5a, Peli1, Slc38a7, Ambra1, Arl6ip5, Peg10, Tprg1l, Nabp2, Slc9a6, Apex2, Stom, Ccdc158, Mrpl10, Glis2, Atg4d, Zfp866, Eefsec, Sall4,
Nedd1, Kcna5, Rbm26, Pxmp4, Ddx23, Pdk2, Pyroxd1, Cand2, Zyg11b, Telo2, Atg101, Mphosph8, Hmgb2, Cfap45, Asah1, Wdr47, Ccng2, Tsnax, Zfp652, Aplf, Prkch, Tspan13, Lcmt2, Tmem50a, Ift70a1,
Runx2, Tnrc6c, Ccnl2, Gpr3, Zfp120, Atp5mf, Ctc1, Riox2, Cap2, Zfp160, Cntd1, Usp48, Mpg, Atxn7, Gm11175, Ranbp3, Npr1, Mxd1, Gpatch8, Dynlt4, Pet100, Gbp4, BB014433, Coq5, Ube2i,
Dmgdh, Vkorc1, Med1, Toe1, Pym1, Fap, Lsr, Rela, Mipep, Gas2, Maip1, Med16, Dpp9, Coxfa4l3, Rpl22l1, Imp4, Atl3, Amotl2, H2ac25, Clns1a, B3gnt2, Ogfod3, Tex261, Ddah2, Krt18,
Wdr55, Cyp4f15, Hoxc13, Cisd3, Eef2k, Bmp1, Efcab7, Ccnd1, Tesc, Caps2, Atp6v1h, Isoc2b, Ube4b, Tatdn2, Batf3, Fam120a, Sned1, Chd1, Trim68, Cplane2, Stam, Tango2, Adamts6, Tuba4a, Rnf19a,
Tmem47, Ctdsp2, Dzank1, Wdr5b, Pfdn4, Triobp, Cmtm6, Rps20, Efnb1, Gtf2h4, Cwf19l2, Wdr77, Tnni1, Sult1a1, Rgn, Meiosin, Cited4, Ank1, Ptpra, Efna1, Senp7, Atp6v1g1, Ankhd1, Sgk1, Cmc2,
Pon3, Glrx3, Tmod1, Ubxn8, Ndufaf1, Map3k11, Runx3, Arl8b, Tert, Nudt22, Phf12, Cep83, Filip1l, Nnt, Socs1, Inha, Carnmt1, Col26a1, Rabgef1, Gm5444, Rps4x, Rbx1, Tnfaip2, Anxa6, Enox1,
Irak2, Snai3, Inka2, Ercc4, Sulf1, Mapk7, Anapc4, Cd160, Mydgf, Golt1b, Sp4, Thoc1, Map3k10, Serpine2, Pip4p1, Cnot1, Gtf2e1, Dis3l2, Snap29, Ankrd10, Traf6, Zcchc4, Plcl1, Det1, Dis3,
Gcdh, Txndc17, Cpne1, Slc45a4, Nfrkb, Tmem165, Gtpbp1, Hscb, Zc3h7a, Parp3, Ppp1r3b, Hoxc5, B3gnt5, Sgo1, Ppm1h, Megf10, Pold3, Ppp2r3a, Usp30, Lrig1, Acvrl1, Cfap210, Aars2, Frs3, Gm20518,
Fhod1, Tpx2, Ninj1, Taf5, Fbxl18, Wdr90, Harbi1, Coro1a, Nxt2, Morn4, Myorg, Hirip3, Ripply2, Tinagl1, Pcyt1b, Cops2, Amz2, Cpd, Egln2, Ezh1, Lrrc42, Ttc7b, Zfp30, Gramd2b, Fosl1,
Zfp260, Trpv6, Cald1, Smap2, Zfp54, Nap1l4, Cactin, Dennd4c, Megf9, Fut9, Actr2, Arhgdib, Rnaseh1, Ndufa1, Zw10, Nudt7, Csnk1a1, Hnrnph2, Rpp14, Carf, Aldh3a1, Uimc1, Gnb1l, Psmg2, Chp1,
Stx8, Dnase1l1, 4933406P04Rik, Nup107, Tmt1a, Tmem175, Zfp84, Vegfc, Chst7, Lacc1, Fibcd1, Cops7b, Becn1, Rbbp4, Pcgf5, Tarbp1, Anp32b, Mamdc4, Itpkb, Ikbke, Nlrc3, Mlx, Ift80, Poglut3, Crnkl1,
Smim10l1, Robo2, Slc35e1, Abhd14a, Cbl, Rdh12, Snx27, Arfrp1, Met, Cry1, Iqck, Rgs9bp, Polg2, Ralb, Matn2, Xylt1, Mtm1, Gng10, Marchf2, Gna11, Crip1, Drd4, Trub1, Acp1, Cfap97,
Fndc10, Nr5a1, H2az1, Eif4ebp2, Trp53bp2, Arsg, Esco2, Pfkfb1, Foxj2, Pkn1, Sec16b, Chrdl1, Mcph1, Ruvbl2, Lrp1, Gopc, Trmt2a, Prr15, Dnajb12, Acss2, Msx1, Mafa, Scyl2, Dnaaf3, Use1,
Ephb4, Srp9, E2f7, Ccdc71, Lrig2, Gart, Mnd1, Furin, Pdia3, Tmem245, Alg14, Lrrc63, Kcna7, Znrf1, Stc2, Klhdc2, Faf2, Nudt17, Trim39, Celf1, Usp31, Mettl14, Bag6, Mitd1, Ehd3,
Fastk, Ddhd1, Trap1, Srd5a1, Nomo1, Xntrpc, Nup155, Tapbp, Lrp12, Zc3h8, Trim41, Dhrs7b, Atad3a, Jak1, Pde4dip, Kif3b, Hdgfl3, Rab5a, Nans, Pmp22, Edc4, Tut7, Tsacc, Ngb, Plk1,
Pld3, Neurog1, Cog7, Ikzf2, Efhc1, Pik3r2, Rpusd1, Mageb3, Kat6b, Zfp69, Szt2, Kazn, Gm7008, Adad2, Dpyd, Clec11a, Coq8b, Nln, Nelfb, Gba2, Atoh1, Zfp607b, Mettl28, Il4ra, Igf2bp3,
Ezr, Slc35b2, Creb3, Dpm3, Foxn2, Dut, Gas7, Zfp629, Iqgap3, Exoc6, Thap7, Hcfc1, Mrpl51, Paqr7, Fam185a, Ikbip, Src, Mrps30, Inhca, Zkscan14, Sppl3, Acox1, U2af2, Glyr1, Zfp712,
Snapc5, Serpine1, Ythdc1, Muc3a, Plcb3, Fam78a, Gm28041, Matr3, Cyc1, Eea1, Tmem256, Gadd45a, Acot8, G2e3, Mettl6, Cd276, Adgrl2, Prkab2, Kansl2, Tdp1, Cd74, Prpf40b, Tmed3, Zdhhc4, Tma7,
Zfp219, Rorb, Sidt2, Mtcl2, Zfp507, Txnl4b, Nek3, Tes, Timm23, Rassf1, Rab20, Egln1, Ipmk, Trp53inp1, Pkia, Chd9, Pfkm, Ccsap, Frat1, Sh3yl1, Oprk1, Egf, Zfp687, Ssbp2, Synj2bp,
Ccnj, Gga2, Nbeal2, Rhbdf1, Scmh1, Dok1, Lrguk, Mrpl23, Rreb1, Pdcd6ip, Bccip, Rec8, Zfp784, Upk2, Meak7, Tsc22d4, Smad7, Fut10, Cfap126, Tsc22d1, Tmem138, Sfxn4, Ints9, Dynlrb2, Foxp4,
Fabp7, Pink1, Elavl2, Mrpl24, Rangap1, Ssu72, Meaf6, Iqcb1, Cenps, Brcc3, Atp5me, Slc25a44, Zpr1, Twist1, Usp9x, Atp6v0a1, Bach1, Ankrd24, Nmnat2, Trim34a, Mdc1, Bnip3l, Cox7a2l, Shoc2, Serpinf1,
Ino80e, Btbd7, Selenoi, Rps19, Coxfa4l2, Bet1, Tal1, Bcar1, Rp2, Mtmr9, Vps35, Cdk12, Abca3, Afmid, Golm2, Acaa1b, Prpf4, Aass, Ezh2, Rbm41, Taf1, Pitrm1, Oaz2, Tmx4, Pih1d2,
Tbc1d23, Mrtfa, Napg, Nt5dc1, Bst2, Tmem184c, Pgap3, Ctif, Cbln1, Aktip, Pi4k2b, Nifk, Rbm20, Zfp879, Tmem161a, Snx6, Gm28051, Nucb1, Mynn, Csrp1, Gm10720, Foxf2, Zbed6, Ralgps1, Camta1,
Lgi4, Bmp2k, Entpd1, Rfx1, Spint1, Setd5, Plekhg3, Rbmxl2, Rictor, 9430097D07Rik, Pax5, Cox19, Bin1, Mex3b, Bmp5, Usp5, Hs2st1, Slc25a26, Lix1, Uqcc2, Cad, Ctnna3, Ints6l, Zdhhc20, Kdg4,
Eif2b1, Anapc5, Coro1b, Gpt, Fam13b, Ift57, Csnk1g2, Atg10, Mapk1, Zdhhc6, Nqo2, Fbxw5, Ripk1, Ermp1, Twf1, Tarbp2, Taf4, Rtn3, Mgat4b, Hid1, Adprh, Cebpzos, Igfbp5, Nedd4l, Zfp748,
Stat5a, Sgpl1, Phf13, Lsm8, Ptger4, Dtx4, Plekhm1, H2bc22, Actg1, Mrps24, Kcnab3, Morf4l1, Arhgap10, Pfdn1, Il2rb, Thap4, Gm29394, Ppp1r9a, Matk, Slc38a9, Eif4e3, Mrpl45, Adsl, Kctd17, Sufu,
Prrt4, Rpl34, Snx18, Spaca6, Reep4, Fbxl2, Cenpt, Dnajc1, Lsg1, Rab3il1, Kif16b, Mmrn1, Usp1, Trim8, Rpl8, Patl1, Selenow, Tcf4, Mark3, Tgs1, Tfb1m, Ipo13, Fgf3, Gpi1, Grpel1,
Hdx, Trim45, Dnajc8, Golga4, Ciz1, Usp38, Paqr4, Smtn, Mlxip, Tmem123, Wdfy3, Sf3b1, Agtpbp1, Mtarc2, Gnl1, Tbc1d5, Ppm1d, Sv2a, Dpp7, Necap2, Myg1, Tufm, Tamalin, Cep135, Rab2a,
Cdc40, Bloc1s5, Ormdl3, Ipp, Mblac2, Abcf3, Tmem33, Dctn4, Apela, Urod, Klf13, Col22a1, Ak9, Uap1l1, Socs3, Ppat, Sema4g, Rhog, Gabarapl1, Ndufb5, N4bp2l2, Igdcc3, Cdca5, Cdk5rap3, Bdp1,
Slc9d1, Mideas, Irak1, Gm9955, Foxc1, Scamp2, Esam, Parp1, Them4, Herpud2, Rhox5, Smtnl2, Tanc1, Gpx8, Mcfd2, Soat1, Fibp, Spata17, Ptpru, Gys1, Aarsd1, Taldo1, Syp, Prpf40a, Shox2,
Xylt2, Selenoh, Lzts3, Gpatch11, Gm21985, Stk25, Dtx2, Tra2b, Copg2, Epb41l4b, Sergef, Tedc1, Ccdc28a, Id3, Trmo, Farsa, Troap, Ubfd1, Pus10, Pcdhgc4, Usp45, Ascc1, Golgb1, Mtmr3, Ydjc,
Syngap1, Rapgef1, Cacfd1, Trpm7, Dusp12, Erlin1, Arhgap12, Prkcsh, Dido1, Hic2, Trnp1, Ctbs, Rwdd2a, Cenpw, Mtmr14, Rsad1, Sephs2, Mcat, Tspan2, Zfp451, Galnt7, Sod2, Scoc, Umad1, Cd5,
Cdh3, Gtf2h1, Xrcc6, Vipr1, Nacc1, Cdk19, Exosc2, Adra1d, Stc1, Knstrn, Hemk2, Foxi3, Simc1, Vrk1, Rab11fip1, Col5a3, Zfp593, Btbd3, Bbc3, Zfp454, Trp53i13, Sbno1, G6pdx, Btbd10, Itpripl1,
Dnajc4, Ppp2ca, Pkp1, Tox4, Cachd1, Aipl1, Gcnt2, Vps33b, Rpl12, Olfml3, Otub2, Epor, Mcts1, Zfp24, Whamm, Timm9, Sec22a, Pllp, Akap5, Txndc12, Spop, Lman2, Rbpms2, Extl1, Zfp612,
Dpysl2, Cacna1d, Gtf2f1, H2ac6, Cdiptos, Taf12, Pdpr, Slc41a1, Hs6st3, Nr2f6, Eif3d, Ca7, Rtn4, Lgmn, Gtf3c3, Shisa5, Pxylp1, Snx3, Mast1, Ets2, Wdpcp, Hyal1, Ppm1j, Zcchc24, Rps6,
Rnf187, Hagh, Exd2, Gcc1, Pde8b, Kat5, Cd14, Dck, Rab42, Ssb, Afg3l1, Cebpz, Zfp563, Gm20695, Siah2, Tsr2, Slc35b1, Lat, H2ac15, Marcks, Zranb2, Kctd7, Zfand4, E030030I06Rik, Cyb5r4,
Ifitm1, Cyp2r1, Mgp, Ptbp3, Prdm2, Numb, Spink4, Tnks, Ccnk, Yju2b, Zfp971, Stx1a, Cbs, Wwtr1, Ptcd3, Ankrd46, Rab34, Clybl, Tedc2, Lrch4, Gpx4, Ubxn6, Rwdd2b, Jmy, Klhl9,
Copb1, Zfp598, Ndufv2, Tmco6, Wnt16, Cbx5, Gypa, Lrrc45, Plekhm3, Spata7, Hdhd2, Tigar, Htr1a, Poglut2, Sf3a3, Gmpr2, Palb2, Grk2, Pdk3, Cpeb1, Anxa5, Rab2b, Trp53rkb, Stimate, Usp53,
Sipa1l3, Gscdt, Ogfod1, Etv5, Prrc2c, Med19, Has2, Flcn, Tmem242, Morf4l2, Smim12, B2m, Obi1, Yrdc, Eif4g2, Babam2, Dusp10, Rrm2, Nat10, Spi1, Ilf2, Pamr1, Foxj3, Slc39a8, Zscan25,
Lhx1, Med17, Smdt1, Nhp2, Rabepk, Tmem79, E2f1, Epcam, Ilrun, Tmco4, Tmem259, Slc35c1, Vps11, Tada2a, Cep19, Fam53c, Icam1, Prn, Mapk8ip2, Rab3a, Rnpep, Fbxo45, Smpd5, Timm17a, Mlst8,
Hgs, Commd2, Tfpt, Ctsf, Tomm6, Prkd2, Pdpk1, Krt19, Plod1, Nek1, Dvl2, Necab3, Rap1gap, Sertad1, Cog6, Nfix, Arpc2, Mertk, Sp5, Eef1g, Ate1, Atg12, Phc2, Commd1, Cntrob,
Ier3, Taf1d, Tbkbp1, Eif3i, Bad, Btg2, Abhd10, Nol10, Pcdhb15, Nrgn, Airim, Col6a2, Chchd6, Dennd2b, Pacs1, Pde5a, Zfp768, Rars1, Adra1b, Edrf1, Ccdc13, Ppm1l, Zfp746, Poc1a, Degs1,
Slc15a4, Junb, Glrx2, Gchfr, Fadd, Snapc3, H2ac18, Psma2, 4931429L15Rik, Gli2, Pinx1, Kbtbd8, Ttk, Pcdh12, Ier5, Samd11, Tafa4, Tnfrsf23, Erp44, Abca7, Ric3, Pms2, Iqcc, Actr6, Nme2,
Ubqln4, Gm5464, Wdr19, Polr2k, Higd2a, Fip1l1, Pdcd7, Prkci, Lrba, Clock, Socs5, Wfdc2, Mllt11, Tmem176b, Dixdc1, Rab18, Lars1, Mesp2, Tomm5, Fktn, Fndc4, Pdlim3, Aatk, Nktr, Ephb1,
Pcp4l1, Osgin1, Tdrd7, Elmod3, Bcl6, Prr13, Rem2, Usp28, Prr3, Klhl35, Fam13c, Zfp213, Sptbn1, Tmcc1, 1500011B03Rik, Fdx1, Soat2, Nmbr, Rptor, Dok5, Arl6, Sema6c, Timp3, 2810021J22Rik, Cep57,
Fah, Parp2, Rnasek, Mfsd8, Dynlrb1, Chchd3, Etaa1, Tnfrsf8, Fbxw9, Vars1, Nicol1, Abcb9, Slu7, Slc6a16, Prnp, Dock4, Mfsd2b, Gm20708, Fbn2, Armc6, Timeless, Mapk4, Cpz, Spata20, Zfp36,
Dennd2d, Srrm3, Epha7, Tep1, Mef2a, Eri1, Fam131a, Rpl27, Hhatl, Cdc42se1, Etnk1, Dpm1, Btk, Gnb2, Dlgap5, Ppp1r8, Eml2, Gm14325, Lpcat1, Nr1h3, Ndufb3, Sec23b, Ccl2, Prkag3, Sgk3,
Zbtb48, 2310009B15Rik, Gas2l3, Fam167a, Srsf5, Gatd3a, Zrsr2, Rint1, Hyi, Pik3ca, Zzef1, Shisa4, Papss1, Wdr33, Psmc1, Ppp3cb, Slc20a1, C1qbp, Plpp1, Cited2, Snrpb, Foxh1, Fem1al, Rpl39, Nfatc1,
Nup88, Pcf11, Gadl1, Mcm3, Hsd17b14, Klf3, Tbx18, Rrp12, Emc1, Araf, Iscu, Tlcd3a, Cabyr, Oard1, Hmgb3, Smim30, Cacna1b, Sgce, Fbxo3, Gm6658, 4930558K02Rik, Srprb, Mtr, Ptgr1, Ap2a1,
Pdzk1, Dynlt2b, Rab3ip, Hck, Snrpf, Bahd1, Chchd7, Tars2, Zbtb6, Preb, Clba1, Prpf3, Nuf2, Nrbf2, Irf6, Plag1, Abhd13, Zfp12, Srsf2, Sumf2, Me2, Cdc123, Cipc, Sh2b2, Polr1a,
Robo1, Cstb, Slc7a2, Tpbg, Gmpr, Cltc, Zfp169, Hcn2, Snx30, Tlx2, Drc7, Fcer1g, Sbno2, Tsn, Gm27029, Tle6, Sarnp, Rab6a, Slc12a7, Sdhb, Peak1, Sf3b4, Cyth3, Hspb9, Selenoo,
Frs2, Utp14a, Slc75a1, Eno1, Nrn1l, Grin2b, Bcl10, Dusp5, Kif18a, Cd44, Nphp1, Arhgap23, Hspa4, Arv1, Lamtor1, Anks1, Vamp4, Cnnm4, Ubap2, Zbtb16, Alg12, Sdha, Ccdc167, Dars2, Nhlrc2,
Sbds, Gja4, Bloc1s6, Abhd8, Gm14322, Ep300, Man2a1, Acacb, Btf3, Mme, Rhod, Dhx33, 3425401B19Rik, Adcy7, Phf20, Kif5b, Larp6, Rimklb, Upf3a, Gmds, Banf1, Dedd2, Eapp, Sim1, Ube2z,
Morc2a, Ndufaf4, Mtmr4, Ddit4l, Hoxb2, Hspa8, Rpl18, Rac2, Atp6v1d, BC035044, Mrps31, Fbxo6, Mrpl57, Zbp1, Czib, Cibar1, Ablim3, Capn5, Ino80b, Slc16a6, Srp72, Ehbp1, Acadsb, Mapk1ip1l, Lrrc3c,
Anxa11, Fndc3a, Tbca, Prune2, Ppcs, Baz1a, Pdxdc1, Maf, Tnfaip8l1, Wdr83os, Heatr6, Pcgf3, Xtbd1, Snapin, Mafk, Sypl1, Ankrd52, Hacd2, Mettl15, Pgm2, Cdh11, Nuak1, Tinf2, Arf3, Atp13a4,
Cxcl10, Hspa1b, Lrrc3, Lrrc56, Hspa12b, Atrnl1, Zcchc10, Capn7, Malsu1, Pde8a, Mrps16, Tfdp2, Stx16, Tprn, Naa25, Nit1, Wipi2, Med9, Bak1, Shcbp1, Smim7, Ssrp1, Gdpd5, Vpreb1a, Rarg,
Stx3, Rab4b, Lmbr1, Tcaf1, Fam43a, Mrpl15, Kif7, Ap1g2, Hcfc2, Nfyb, Cdc42ep4, Clip1, Fam221a, Acsbg1, Zfp286, Gmps, Rgs19, Chn1, Exoc5, Aebp1, Eaf1, Tmem167b, Lrrc75a, Prickle1, Trappc6b,
Nagpa, Frmd4b, Yif1b, Slain2, Pik3r3, Epm2aip1, Rpl36a, Prm2, Megf6, Ltf, Gmeb1, Map7d3, Cpped1, Zbtb49, Bcs1l, Lrrfip2, Lnpk, Dstyk, Acap2, Ints4, Crat, Foxd2, Gal3st4, Acot9, Srd5a3,
Slc18a2, Pemt, Xbp1, Slc25a53, Scg2, Cbx6, Gimap1, Trappc4, Bicdl1, Cdc26, Scube2, Zfp473, Uspl1, Vta1, Dhx35, Thumpd2, Man1a2, Appbp2, Ro60, Stpg2, Hbegf, Slc49a3, Ppp1r3d, Mier1, Rnf214,
Cyb5d2, Mocs1, Kcnab2, Podnl1, Ghitm, LTO1, Syt3, Il17rd, Itih5, Hipk3, Ccdc66, Gm5447, Bbof1, Shf, Xkr8, Gpc5, Vapa, Smg9, Sema3b, Slc30a9, Tenm4, Ythdf1, Adcy10, Camkk2, Gins4,
Brinp1, Tubd1, Uqcrh, Smad5, Tmem214, Cmtm8, Nlk, Faf1, Cnn3, Actn2, Inpp4a, Nbeal1, Msl3, Cdc42bpb, Fam168a, Nme4, Slc44a2, Csnk1g1, Fez2, Lmna, Nol8, Cwc27
